Organism: Homo sapiens
Source: miEAA, miRWalk GO mature

microRNAs (11):
- hsa-let-7b-5p
- hsa-let-7e-5p
- hsa-miR-1229-3p
- hsa-miR-155-5p
- hsa-miR-16-5p
- hsa-miR-18a-3p
- hsa-miR-222-3p
- hsa-miR-29a-3p
- hsa-miR-30a-5p
- hsa-miR-335-5p
- hsa-miR-423-5p

microRNA set: GO0051635 bacterial cell surface binding
